Organism: Homo sapiens
Source: Human Phenotype Ontology gene annotations

Genes with this phenotype in their diseases (13):
- LRIG2 (leucine rich repeats and immunoglobulin like domains 2): urofacial syndrome 2 (OMIM:615112, 3/9)
- CP (ceruloplasmin): Aceruloplasminemia (ORPHA:48818, occasional)
- PDE2A (phosphodiesterase 2A): intellectual developmental disorder with paroxysmal dyskinesia or seizures (OMIM:619150, 1/1)
- EP300 (EP300 lysine acetyltransferase): Rubinstein-Taybi syndrome due to CREBBP mutations (OMIM:180849); Rubinstein-Taybi syndrome due to EP300 haploinsufficiency (ORPHA:353284, very frequent)
- ATXN8OS (ATXN8 opposite strand lncRNA): Spinocerebellar ataxia type 8 (ORPHA:98760, occasional)
- GATAD2B (GATA zinc finger domain containing 2B): Severe intellectual disability-poor language-strabismus-grimacing face-long fingers syndrome (ORPHA:363686, frequent)
- ALDH7A1 (aldehyde dehydrogenase 7 family member A1): Pyridoxine-dependent-developmental and epileptic encephalopathy (ORPHA:3006, occasional)
- PANK2 (pantothenate kinase 2): pantothenate kinase-associated neurodegeneration (OMIM:234200)
- CREBBP (CREB binding lysine acetyltransferase): Rubinstein-Taybi syndrome due to CREBBP mutations (OMIM:180849); Rubinstein-Taybi syndrome due to CREBBP mutations (ORPHA:353277, very frequent)
- GLI3 (GLI family zinc finger 3): Pallister-Hall syndrome (ORPHA:672, occasional)
- PLPBP (pyridoxal phosphate binding protein): Pyridoxine-dependent-developmental and epileptic encephalopathy (ORPHA:3006, occasional)
- PNKD (PNKD metallo-beta-lactamase domain containing): paroxysmal nonkinesigenic dyskinesia 1 (OMIM:118800)
- ATXN8 (ataxin 8): Spinocerebellar ataxia type 8 (ORPHA:98760, occasional)

Phenotype: Facial grimacing
Identifier: HP:0000273
Parent terms: is a Disturbance of facial expression
